Organism: Homo sapiens
Source: Probes & Drugs

Targets (4):
- ADORA1 (adenosine A1 receptor): biochemical pActivity 7.32; cellular pActivity 7.32
- ADORA2A (adenosine A2a receptor): biochemical pActivity 8.19; cellular pActivity 8.12
- ADORA2B (adenosine A2b receptor): cellular pActivity 6.64
- ADORA3 (adenosine A3 receptor): cellular pActivity 6.37

Compound: JNJ-40255293
